Organism: Mus musculus
Source: miEAA, miRWalk GO mature

microRNAs (5):
- mmu-miR-503-5p
- mmu-miR-9-5p
- mmu-miR-15a-5p
- mmu-mir-100
- mmu-miR-124-3p

microRNA set: GO0045945 positive regulation of transcription from rna polymerase iii promoter
